Gene set: carcinoid
Species: Homo sapiens
Database: Harmonizome dataset GeneRIF Biological Term Annotations
Description: A usually small, slow-growing neoplasm composed of islands of rounded, oxyphilic, or spindle-shaped cells of medium size, with moderately small vesicular nuclei, and covered by intact mucosa with a yellow cut surface. The tumor can occur anywhere in the gastrointestinal tract (and in the lungs and other sites); approximately 90% arise in the appendix. It is now established that these tumors are of neuroendocrine origin and derive from a primitive stem cell. (From Stedman, 25th ed & Holland et al., Cancer Medicine, 3d ed, p1182). Some carcinoid tumours are a phenotype associated with mutations in the SDHD Gene (evidence OMIM record http://www.omim.org/entry/602690) (Experimental Factor Ontology, EFO_0004243)
Set type: biological term
Association: gene-biological term associations from literature-supported statements describing functions of genes
Measurement: association by literature curation

Genes (50):
MKI67 MEN1 IGF2BP3 SCTR TGFBR1 OTP CXCR4 MAP2 EGFR TGFB1 PYY NF1 CDH1 ERCC1 CD44 INHBA RET CLDN3 DAD1 MIR155 PRKD2 CTNNB1 CDX2 CHGA ERBB4
PAK3 NEUROD1 CHRNA7 MIR21 CDKN1A CARTPT CCN2 NFKB1 IGF1 PDCD4 PXN PTK2 PDGFRA MAP2K1 PDGFRB RAF1 CA2 CDKN1B LYVE1 BRAF CLDN4 RASSF1 ERBB3 ERBB2 NOTCH1
